Phenotype: abdominal neuroblast NB2-4
Species: Drosophila melanogaster
Database: FlyBase phenotype annotations (phenotypic class, or the anatomical structure affected)
Description: Any neuroblast NB2-4 (FBbt:00001411) that is part of some abdominal segment (FBbt:00000021).
Identifier: FBbt:00001413
Synonyms: A1-A8 neuroblast 18; A1-A8 neuroblast NB2-4; abdominal neuroblast 18; abdominal neuroblast NB2-4; neuroblast 18 of abdominal segment; neuroblast NB2-4 of abdomen
Parent terms: is a neuroblast NB2-4; is a abdominal neuroblast

Genes whose perturbation gives this phenotype (1):
- mid (midline): mid<GA174> PMID:16499900
